microRNA set: RP11-452F19.3
Species: Homo sapiens
Database: miEAA, NPInter mature

microRNAs (1):
hsa-miR-106a-3p
